microRNA set: UUAUGGC
Species: Rattus norvegicus
Database: miEAA, miRBase Seed family mature

microRNAs (1):
- rno-miR-879-3p
